# mitochondrial prohibitin complex

Organism: Saccharomyces cerevisiae S288C
Source: Gene Ontology annotations
Aspect: cellular component
Evidence codes: IPI physical interaction

A complex composed of two proteins, prohibitin 1 and prohibitin 2 (PHB1/PHB-1 and PHB2/PHB-2) that is highly conserved amongst eukaryotes and associated with the inner mitochondrial membrane. The mitochondrial prohibitin complex is a macromolecular supercomplex composed of repeating heterodimeric subunits of PHB1 and PHB2. The mitochondrial prohibitin complex plays a role in a number of biological processes, including mitochondrial biogenesis and function, development, replicative senescence, and cell death.

Genes annotated directly (2):
- PHB2 (prohibitin subunit PHB2): part of, IPI PMID:12237468
- PHB1 (prohibitin subunit PHB1): part of, IPI PMID:12237468

Identifier: GO:0035632
Synonyms: mitochondrial inner membrane prohibitin complex
Parent terms: is a inner mitochondrial membrane protein complex
